Disease: immunodeficiency 91
Species: Rattus norvegicus
Database: Rat Genome Database disease ontology annotations
Description: A primary immunodeficiency disease that is characterized by both immunodeficiency and recurrent infections, often to viruses or mycobacteria, as well as by hyperinflammation with systemic involvement and that has material basis in homozygous or compound heterozygous mutation in the ZNFX1 gene on chromosome 20q13.
Identifier: DOID:0061061
Synonyms: IMD91; immunodeficiency 91 and hyperinflammation
Parent terms: is a autosomal recessive disease; is a primary immunodeficiency disease
Evidence codes: ISO sequence orthology

Genes annotated directly (1):
- Znfx1 (zinc finger, NFX1-type containing 1): ISO from OMIM; ISO from ClinVar PMID:25741868
